Organism: Drosophila melanogaster
Source: Gene Ontology annotations
Aspect: molecular function
Evidence codes: IDA direct assay; IEA electronic annotation

Genes annotated directly (1):
- Adat1: enables, IDA PMID:10629039; IEA

GO term: tRNA-specific adenosine-37 deaminase activity
Catalysis of the reaction: adenosine-37 + H2O = inosine-37 + NH4+, in a tRNA-Ala molecule.
Identifier: GO:0043829
Synonyms: tRNA(Ala)-A37 deaminase activity; tRNA-specific adenosine deaminase 1
Parent terms: is a tRNA-specific adenosine deaminase activity
